T cell, Heart muscle
Mus musculus, CellMarker 2.0

Cell Ontology: CL:0000084
Papers: Cell-Type-Specific Gene Regulatory Networks Underlying Murine Neonatal Heart Regeneration at Single-Cell Resolution. Cell reports 2020 (PMID 33296652)
Tissue: Heart muscle
Condition: normal

Marker genes (2):
- Cd3d (CD3 antigen, delta polypeptide): experiment (PMID 33296652)
- Cd3g (CD3 antigen, gamma polypeptide): experiment (PMID 33296652)
